PD227118
Homo sapiens, Probes & Drugs

Targets (4):
- CYP2C9 (cytochrome P450 family 2 subfamily C member 9): biochemical pActivity 5.5
- CYP1A2 (cytochrome P450 family 1 subfamily A member 2): biochemical pActivity 5.5
- CYP2C19 (cytochrome P450 family 2 subfamily C member 19): biochemical pActivity 6.1
- AMPC: biochemical pActivity 5.6
